# hereditary spastic paraplegia 30B

Organism: Xenopus tropicalis
Source: Alliance of Genome Resources disease annotations
Evidence codes: IEA electronic annotation

A hereditary spastic paraplegia 30 that has material basis in homozygous mutation in the KIF1A gene on chromosome 2q37.

Associated genes (1):
- kif1a (kinesin family member 1A): implicated via orthology, IEA based on KIF1A (Hsa)

Identifier: DOID:0070646
Synonyms: autosomal recessive spastic paraplegia 30; autosomal recessive spastic paraplegia 30B; SPG30B
Parent terms: is a autosomal recessive disease; is a hereditary spastic paraplegia 30
